GO term: negative regulation of Fc-gamma receptor signaling pathway involved in phagocytosis
Species: Mus musculus
Database: Gene Ontology annotations
Description: Any process that stops, prevents or reduces the frequency, rate or extent of Fc-gamma receptor signaling pathway involved in phagocytosis.
Identifier: GO:1905450
Synonyms: down regulation of Fc gamma receptor-dependent phagocytosis; down regulation of Fc-gamma receptor signaling pathway involved in phagocytosis; down regulation of Fc-gamma receptor signalling pathway involved in phagocytosis; down regulation of Fcgamma receptor-mediated phagocytosis; down regulation of IgG-mediated phagocytosis; down-regulation of Fc gamma receptor-dependent phagocytosis
Parent terms: is a negative regulation of immune system process; is a negative regulation of signal transduction; is a negative regulation of phagocytosis; is a regulation of Fc receptor mediated stimulatory signaling pathway
Regulates: negatively regulates Fc-gamma receptor signaling pathway involved in phagocytosis
Aspect: biological process
Evidence codes: IMP mutant phenotype

Genes annotated directly (1):
- Appl1 (adaptor protein, phosphotyrosine interaction, PH domain and leucine zipper containing 1): involved in, IMP PMID:25568335
